Kinase: NTRK1 (neurotrophic receptor tyrosine kinase 1)
Species: Homo sapiens
Database: KEA3, prePPI library
Content: binding partners predicted by PrePPI

Interacting proteins (2422):
AAAS, AAK1, AARS1, AARS2, AASDHPPT, ABCB1, ABCB7, ABCC1, ABCD1, ABCD2, ABCD3, ABCE1, ABCF1, ABCF2, ABCF3, ABI2, ABI3, ABL1, ABL2, ACAA2, ACACA, ACAD9, ACADM, ACADVL, ACAT1,
ACAT2, ACBD3, ACIN1, ACLY, ACO1, ACO2, ACOT1, ACOT7, ACR, ACSL1, ACSL3, ACTA1, ACTL6A, ACTN1, ACTN4, ACTR1A, ACTR2, ACTR3, ACVR1, ACVR1B, ACVR1C, ACVR2A, ADAR, ADCY1, ADCY10,
ADCY2, ADCY3, ADCY4, ADCY5, ADCY8, ADCY9, ADCYAP1R1, ADD1, ADGRL2, ADGRV1, ADNP, ADORA2A, ADORA2B, ADRB1, ADRB2, ADRB3, ADSL, AFDN, AFG2A, AFG2B, AFG3L2, AFTPH, AGAP1, AGAP3, AGK,
AGL, AGO2, AGPS, AGT, AHCY, AHSA1, AIFM1, AIMP1, AIMP2, AIPL1, AK2, AKAP1, AKAP8L, AKR1B1, AKT1, AKT2, ALCAM, ALDH16A1, ALDH18A1, ALDH1B1, ALDH2, ALDOA, ALDOC, ALK, ALYREF,
AMFR, AMHR2, AMPD2, ANAPC1, ANK2, ANKFY1, ANKK1, ANKLE2, ANKRD13A, ANKRD17, ANKRD28, ANKRD44, ANP32A, ANP32B, ANXA11, ANXA2, ANXA5, ANXA6, AP1B1, AP1G1, AP1M1, AP2A1, AP2A2, AP2B1, AP3B1,
AP3B2, AP3D1, AP3M1, APC, APEH, APEX1, API5, APLP1, APMAP, APP, APPL1, APPL2, AQR, ARAF, ARAP1, ARAP3, ARCN1, ARFGEF1, ARG1, ARGLU1, ARHGAP17, ARHGAP32, ARHGAP35, ARHGAP4, ARHGDIA,
ARHGEF1, ARHGEF11, ARHGEF12, ARHGEF19, ARHGEF2, ARHGEF37, ARHGEF38, ARHGEF4, ARHGEF40, ARHGEF7, ARHGEF9, ARID4B, ARIH2, ARPC1B, ARPC2, ARVCF, ASAP1, ASAP2, ASCC2, ASCC3, ASCL1, ASNS, ASPSCR1, ATAD3A, ATAD3B,
ATG2B, ATG7, ATIC, ATL1, ATL2, ATL3, ATM, ATOH1, ATP12A, ATP13A1, ATP1A1, ATP1A3, ATP1B1, ATP2A2, ATP2B1, ATP2C1, ATP5F1A, ATP5F1B, ATP5F1C, ATP6V0A1, ATP6V1A, ATP6V1B2, ATP7A, ATXN1L, ATXN2,
ATXN2L, AUP1, AURKA, AURKC, AVL9, AVPR2, AXL, BAG3, BAG6, BAIAP2, BARHL1, BCAP31, BCAR1, BCCIP, BCL11A, BCL2, BCL2L1, BCL3, BCL6, BCLAF1, BCR, BDNF, BEND3, BICD1, BLK,
BLNK, BLVRA, BMPR2, BMX, BOP1, BRAF, BRAT1, BRCA1, BRD3, BRIX1, BSG, BTAF1, BTK, BTN1A1, BUB3, BZW1, BZW2, C1QBP, C2CD5, C7, CACNA1A, CACTIN, CACYBP, CAD, CALCA,
CALCR, CALD1, CALR, CALU, CAMK1, CAMK2A, CAMKV, CAMSAP1, CAMSAP2, CAND1, CANX, CAP1, CAPN1, CAPN2, CAPN7, CAPRIN1, CAPZA1, CAPZB, CARD11, CARM1, CARS1, CASK, CASP3, CAT, CAV1,
CBL, CBLB, CBLC, CBR1, CBS, CCAR1, CCAR2, CCDC124, CCDC47, CCDC6, CCDC88A, CCDC93, CCNA2, CCNB1, CCNB2, CCND1, CCND3, CCNG1, CCNO, CCNT1, CCP110, CCT2, CCT3, CCT4, CCT5,
CCT6A, CCT7, CCT8, CD27, CD2BP2, CD40LG, CD79A, CD83, CD8A, CDC27, CDC37, CDC42BPA, CDC42BPB, CDC42BPG, CDC42EP5, CDC45, CDC5L, CDC73, CDH2, CDK1, CDK11B, CDK13, CDK18, CDK2, CDK3,
CDK4, CDK5, CDK5R1, CDK5R2, CDK6, CDKL1, CDKL3, CDKN2A, CDKN2D, CEBPZ, CEP131, CEP170, CEP97, CERK, CFL1, CHCHD3, CHD1, CHD1L, CHD4, CHERP, CHGA, CHLSN, CHRM4, CHRNB2, CHTF18,
CHUK, CIC, CIP2A, CKAP4, CKAP5, CKB, CKMT1A, CLASP1, CLASP2, CLCF1, CLCN5, CLGN, CLIC1, CLIC4, CLIC5, CLINT1, CLN3, CLNK, CLNS1A, CLPB, CLPTM1, CLPTM1L, CLPX, CLTA, CLTC,
CLUH, CMTR1, CNKSR1, CNN3, CNOT1, CNOT12, CNOT3, CNOT9, CNP, COG1, COG2, COG3, COG4, COG5, COG7, COLGALT1, COPA, COPB1, COPB2, COPE, COPG1, COPG2, COPS3, COPS4, COPS5,
COPS6, CORO7, CPD, CPNE1, CPNE3, CPSF1, CPSF2, CPSF3, CPSF6, CPSF7, CPT1A, CRACD, CRHR1, CRK, CRKL, CRMP1, CRNKL1, CS, CSDE1, CSE1L, CSF1R, CSF3, CSK, CSNK1A1, CSNK1E,
CSNK2A1, CSNK2A2, CSNK2A3, CSNK2B, CSTF3, CTBP1, CTNNA1, CTNNA2, CTNNB1, CTNND1, CTPS1, CTPS2, CTR9, CTTN, CTTNBP2NL, CUL1, CUL2, CUL3, CUL4B, CUL5, CUX1, CWC22, CWF19L2, CYC1, CYFIP1,
CYFIP2, DAB2IP, DAP3, DAPK1, DAPK2, DAPK3, DARS1, DARS2, DBH, DBN1, DBNL, DBR1, DCAF1, DCD, DCK, DCLK2, DCLK3, DCP1A, DCPS, DCTN1, DCTN2, DCTN4, DCX, DDB1, DDOST,
DDR1, DDR2, DDX1, DDX10, DDX17, DDX18, DDX19A, DDX20, DDX21, DDX23, DDX24, DDX27, DDX28, DDX31, DDX39A, DDX39B, DDX3X, DDX41, DDX42, DDX46, DDX5, DDX55, DDX56, DDX6, DECR1,
DFFA, DHTKD1, DHX15, DHX16, DHX29, DHX30, DHX36, DHX38, DHX40, DHX57, DHX8, DHX9, DIAPH1, DICER1, DIP2B, DIPK1A, DIPK1B, DIPK2A, DIS3, DIS3L2, DKC1, DLAT, DLD, DLG1, DLGAP5,
DLL1, DLX1, DMPK, DNAAF5, DNAJA1, DNAJA2, DNAJA3, DNAJB1, DNAJB11, DNAJB6, DNAJC10, DNAJC11, DNAJC13, DNAJC2, DNAJC5, DNAJC7, DNAJC9, DNM1, DNM1L, DNM2, DNMBP, DNMT1, DOCK1, DOCK2, DOCK4,
DOCK7, DOK1, DOK2, DOK3, DPM1, DPP3, DPP9, DPYSL2, DPYSL3, DPYSL4, DPYSL5, DRD2, DRD3, DRD4, DRD5, DRG1, DSC1, DSG1, DSP, DVL2, DVL3, DYNC1H1, DYNC1I2, DYNC1LI1, DYNC1LI2,
DYNLL1, DYRK1A, DYRK1B, EARS2, ECH1, ECHS1, ECPAS, EDC3, EDC4, EDEM3, EEF1A1, EEF1B2, EEF1D, EEF1G, EEF2, EFL1, EFTUD2, EGFR, EHD1, EHD4, EHHADH, EIF2A, EIF2AK2, EIF2B1, EIF2B4,
EIF2B5, EIF2S1, EIF2S2, EIF2S3, EIF3A, EIF3B, EIF3C, EIF3D, EIF3E, EIF3F, EIF3G, EIF3H, EIF3I, EIF3J, EIF3L, EIF3M, EIF4A1, EIF4A3, EIF4B, EIF4E, EIF4G1, EIF4G2, EIF4G3, EIF4H, EIF5,
EIF5B, EIF6, ELAC2, ELAVL1, ELAVL3, ELAVL4, ELMO1, ELOA, ELP1, ELP2, ELP3, EMC1, EMC2, EMD, EML4, EML5, ENAH, ENO1, ENO2, EPB41, EPB41L5, EPHA1, EPHA10, EPHA2, EPHA3,
EPHA4, EPHA5, EPHA6, EPHA7, EPHA8, EPHB1, EPHB2, EPHB3, EPHB4, EPHB6, EPM2AIP1, EPN1, EPO, EPRS1, EPS15, EPS15L1, ERBB2, ERBB3, ERBB4, ERCC2, ERCC4, ERCC6L, ERGIC1, ERLIN1, ERLIN2,
ERO1A, ERP29, ERP44, ESD, ESR1, ESR2, ESYT1, ESYT2, ETFA, ETFB, EWSR1, EXD2, EXOC1, EXOC2, EXOC3, EXOC4, EXOC5, EXOC6, EXOC6B, EXOC7, EXOC8, EXOSC10, EXOSC4, EXOSC9, EZR,
FABP3, FADS2, FAF1, FAM120A, FAM171A1, FAM91A1, FANCD2, FANCI, FARP1, FARP2, FARSA, FARSB, FASLG, FASN, FASTKD4, FASTKD5, FBL, FBXL18, FDPS, FEN1, FER, FERMT2, FES, FGF20, FGFR1,
FGFR2, FGFR3, FGFR4, FGR, FHOD1, FIGNL1, FIP1L1, FKBP1A, FKBP3, FKBP4, FKBP5, FLII, FLNA, FLT1, FLT3, FLT4, FMNL2, FMNL3, FMR1, FOCAD, FOXK1, FRK, FRS2, FRS3, FSCN1,
FSD1, FTSJ3, FUBP1, FUBP3, FUS, FXR1, FXR2, FYN, G3BP1, G3BP2, G6PD, GAA, GAB1, GAB2, GAK, GALR1, GALR2, GALR3, GANAB, GAPDH, GAPVD1, GAREM1, GAREM2, GARS1, GART,
GATAD2B, GBA1, GBF1, GCGR, GCN1, GDAP1, GDI1, GDNF, GEMIN4, GEMIN5, GET3, GET4, GFI1, GFM1, GFPT1, GGH, GHRH, GHRHR, GIGYF2, GIPC1, GIPR, GIT1, GLDC, GLG1, GLI1,
GLP1R, GLRX3, GLUD1, GMPS, GNA13, GNAI3, GNAL, GNAO1, GNAS, GNAZ, GNB1, GNE, GNL1, GNL2, GNL3, GNPAT, GOLGA2, GOLGA3, GOLIM4, GOT2, GPD2, GPHN, GPI, GPKOW, GPR183,
GPR26, GPR3, GPR78, GPRIN1, GPS1, GPSM1, GRAP, GRAP2, GRB10, GRB14, GRB2, GRB7, GRK1, GRK2, GRK3, GRK5, GRM2, GRM4, GRM8, GRN, GRPEL1, GSDME, GSE1, GSK3A, GSK3B,
GSPT1, GSR, GSTO1, GSTP1, GTF2F1, GTF2F2, GTF2I, GTF3C1, GTF3C2, GTF3C3, GTF3C4, GTF3C5, GTPBP1, GTPBP4, GUCY2C, GUCY2D, GUCY2F, GYS1, H1-10, H1-2, H1-5, H2BC13, H4C16, HACD3, HACL2,
HADH, HADHA, HADHB, HARS1, HAT1, HAUS5, HAUS6, HAX1, HBS1L, HCFC1, HCK, HCLS1, HDAC2, HDAC4, HDAC5, HDAC6, HDAC9, HDGF, HDGFL2, HDLBP, HEATR1, HEATR5B, HEATR6, HECTD3, HELLS,
HERC4, HERC5, HES1, HES5, HGS, HHEX, HID1, HIP1, HIP1R, HIPK2, HIPK3, HIPK4, HK1, HK2, HLA-A, HLTF, HMGB1, HMGB2, HNRNPA0, HNRNPA1, HNRNPA2B1, HNRNPA3, HNRNPAB, HNRNPC, HNRNPD,
HNRNPDL, HNRNPF, HNRNPH1, HNRNPH3, HNRNPK, HNRNPL, HNRNPLL, HNRNPM, HNRNPR, HNRNPU, HNRNPUL1, HNRNPUL2, HOOK3, HP1BP3, HPF1, HRAS, HRH3, HSD17B10, HSD17B11, HSD17B12, HSD17B4, HSDL1, HSH2D, HSP90AA1, HSP90AB1,
HSP90B1, HSPA4, HSPA4L, HSPA5, HSPA6, HSPA8, HSPA9, HSPB1, HSPBP1, HSPD1, HSPH1, HTATSF1, HTR7, HTT, HUWE1, HYOU1, IARS1, IARS2, IDE, IDH1, IDH2, IDH3B, IFT122, IFT81, IGF1R,
IGF2BP3, IGLL5, IGSF3, IK, IKBKB, IKZF1, IL10, IL13, IL4, ILF2, ILF3, ILK, IMMT, IMPA1, IMPDH1, IMPDH2, INA, INHA, INHBA, INPP4A, INPP5D, INPPL1, INSR, INSRR, INTS1,
INTS3, INTS4, INTS5, INTS6, IPO11, IPO13, IPO4, IPO5, IPO7, IPO8, IPO9, IQGAP1, IQGAP3, IRAK1, IRAK3, IRF2BP1, IRF2BP2, IRF2BPL, IRGQ, IRS1, IRS2, ISLR2, ISOC1, ISYNA1, ITGA4,
ITGAV, ITGB1, ITGB3, ITK, ITSN1, ITSN2, JAG1, JAG2, JAK1, JAK2, JAK3, JUP, KALRN, KANK2, KARS1, KCNH2, KCNIP3, KCNMA1, KDM1A, KDM3B, KDM6B, KDR, KHDRBS1, KHSRP, KIDINS220,
KIF11, KIF13B, KIF14, KIF15, KIF1A, KIF21A, KIF26B, KIF2A, KIF2C, KIF3A, KIF3B, KIF4A, KIF5B, KIF5C, KIFAP3, KIFBP, KIT, KLC1, KLC2, KLC4, KLF6, KLHL13, KLHL22, KNTC1, KPNA1,
KPNA2, KPNA3, KPNA6, KPNB1, KSR1, KTN1, KYAT3, L1CAM, LAMB1, LANCL1, LAP3, LARP1, LARP4, LARP4B, LARP7, LARS1, LARS2, LAS1L, LBR, LCK, LCMT2, LCN1, LCP2, LDHA, LDHB,
LEMD3, LEO1, LETM1, LGALS3BP, LGR5, LHCGR, LHFPL5, LIG1, LIG3, LIG4, LIMA1, LIMCH1, LIMK1, LLGL1, LMAN1, LMAN2, LMNA, LMNB1, LMNB2, LMTK1, LMTK3, LONP1, LPCAT1, LPCAT2, LPIN1,
LRCH1, LRCH3, LRPPRC, LRRC17, LRRC40, LRRC41, LRRC47, LRRC49, LRRC59, LRRC8A, LRRFIP1, LRRK1, LRRK2, LRRN3, LRTOMT, LRWD1, LSG1, LSM14A, LSM14B, LSS, LTA4H, LTF, LTK, LTN1, LTV1,
LUC7L, LUC7L2, LUC7L3, LYN, LYZ, MAD1L1, MADD, MAGED1, MAGED2, MAP1A, MAP1B, MAP1S, MAP2, MAP2K1, MAP2K2, MAP2K7, MAP3K1, MAP3K10, MAP3K11, MAP3K14, MAP3K20, MAP3K21, MAP3K4, MAP3K5, MAP3K6,
MAP3K7, MAP3K9, MAP4, MAP4K2, MAP4K3, MAP4K4, MAP4K5, MAP7D1, MAPK1, MAPK11, MAPK12, MAPK13, MAPK14, MAPK15, MAPK3, MAPK4, MAPK7, MAPK8, MAPK8IP1, MAPK8IP2, MAPK8IP3, MAPKAPK2, MAPKAPK3, MAPRE1, MARCKS,
MARCKSL1, MARK2, MARK3, MARK4, MARS1, MAST1, MAST2, MAST3, MAST4, MAT2A, MATK, MATR3, MCCC1, MCCC2, MCF2L, MCHR1, MCM10, MCM2, MCM3, MCM4, MCM5, MCM6, MCM7, MCMBP, MCOLN3,
MDH1, MDH2, ME2, MED1, MED12, MED14, MED16, MED17, MED23, MEPCE, MERTK, MET, METAP2, METTL13, METTL16, MEX3A, MFAP1, MFN1, MFN2, MIA3, MIB1, MICAL1, MINK1, MIOS, MLH1,
MLKL, MMS19, MMUT, MNMIP1, MOGS, MON2, MORC2, MOS, MOV10, MRE11, MRI1, MRPL15, MRPL19, MRPL24, MRPL28, MRPL3, MRPL37, MRPL38, MRPL39, MRPL44, MRPS2, MRPS22, MRPS27, MRPS34, MRPS35,
MRPS5, MRPS7, MRPS9, MS4A1, MSH2, MSH3, MSH6, MSI2, MST1R, MSTO1, MTA1, MTA2, MTCH2, MTCL2, MTCL3, MTDH, MTHFD1, MTHFD1L, MTR, MTREX, MUSK, MYBBP1A, MYC, MYEF2, MYH10,
MYH9, MYO1B, MYO1C, MYO5A, MYO6, MYO7A, MYO9B, NAA10, NAA15, NAA16, NAA25, NAA35, NACA, NACAD, NAE1, NAMPT, NANS, NAP1L1, NAP1L4, NARS1, NASP, NAT10, NBAS, NCAM1, NCAPD2,
NCAPD3, NCAPG, NCAPG2, NCAPH, NCAPH2, NCBP1, NCK2, NCKAP1, NCLN, NCSTN, NDC80, NDUFA10, NDUFA9, NDUFS1, NDUFS2, NDUFS3, NEBL, NECTIN2, NEDD4, NEDD4L, NEFL, NEK1, NEK6, NEK9, NELFA,
NELFB, NELFCD, NELFE, NES, NFAM1, NFKBID, NGEF, NGF, NGFR, NHERF1, NHLRC2, NIBAN2, NIPSNAP1, NIPSNAP2, NKRF, NKX2-3, NKX2-5, NKX2-6, NMT1, NNT, NOC2L, NOC3L, NOL9, NOM1, NOMO1,
NONO, NOP2, NOP58, NOS3, NOTCH1, NOTCH3, NOTCH4, NPEPPS, NPLOC4, NPM1, NPR1, NPR2, NR4A2, NRBP2, NRCAM, NRDC, NSF, NSUN2, NT5C2, NT5DC2, NTF3, NTRK1, NTRK2, NTRK3, NUAK2,
NUCLEOLIN, NUDC, NUDCD1, NUDT21, NUDT5, NUF2, NUMA1, NUP107, NUP133, NUP155, NUP160, NUP188, NUP205, NUP210, NUP214, NUP50, NUP54, NUP85, NUP88, NUP93, OAS3, OAT, OBSCN, OCRL, OFD1,
OGA, OGDH, OGFR, OGT, OLA1, ONECUT1, OPA1, OPRD1, OPRL1, OPRM1, ORC3, OSBP, OSBPL11, OSBPL8, OSBPL9, OTUB1, OXCT1, OXSR1, P3H1, P4HB, PA2G4, PABPC1, PABPC4, PABPN1, PACS1,
PAF1, PAFAH1B1, PAFAH1B3, PAICS, PAK1, PAK2, PAK3, PAK4, PAK5, PALLD, PALM, PALS2, PANK4, PAPOLA, PAPSS1, PARG, PARP1, PATL1, PBXIP1, PC, PCBP1, PCBP2, PCDH8, PCDHB3, PCDHGC3,
PCF11, PCK2, PCM1, PCMT1, PCNA, PCSK6, PCSK9, PDCD11, PDCD4, PDCD6IP, PDE12, PDE4B, PDGFRA, PDGFRB, PDHA1, PDHB, PDIA3, PDIA4, PDIA6, PDLIM5, PDPK1, PDPR, PDS5A, PDS5B, PDXDC1,
PDXP, PELP1, PES1, PFAS, PFKL, PFKM, PFKP, PFN1, PGAM1, PGAM5, PGK1, PGLS, PGM1, PGM2, PGM3, PGRMC2, PHB1, PHB2, PHF6, PHGDH, PHKB, PHLDA3, PHLDB1, PHOX2A, PIBF1,
PICALM, PIGT, PIK3C2A, PIK3C2B, PIK3C3, PIK3CA, PIK3CB, PIK3R1, PIK3R2, PIK3R3, PIK3R4, PIKFYVE, PIM1, PIM2, PITPNB, PKDCC, PKM, PKN1, PKN3, PLAA, PLCG1, PLCG2, PLD3, PLEKHA6, PLEKHH3,
PLK1, PLOD1, PLOD3, PLRG1, PLS3, PLXNA4, PLXNB2, PML, PMS1, PNKP, PNN, PNPLA6, PNPT1, POLA1, POLD1, POLE, POLR1B, POLR1C, POLR2A, POLR2B, POLR3A, POLR3B, POLRMT, POMK, POP1,
POR, POU4F3, PPA1, PPAT, PPFIA1, PPFIA4, PPFIBP1, PPIA, PPIB, PPID, PPIL2, PPIL4, PPIP5K2, PPM1E, PPM1F, PPM1G, PPME1, PPP1CA, PPP1CB, PPP1R10, PPP1R12A, PPP2CA, PPP2R1A, PPP2R2A, PPP2R5D,
PPP4R1, PPP4R3A, PPP4R3B, PPP5C, PPP6C, PPP6R1, PPP6R2, PPP6R3, PPWD1, PRDX1, PRDX4, PRDX6, PREP, PRIM2, PRKAA1, PRKACA, PRKACB, PRKACG, PRKCA, PRKCB, PRKCD, PRKCE, PRKCG, PRKCI, PRKCQ,
PRKCSH, PRKCZ, PRKD1, PRKD2, PRKDC, PRMT1, PRMT3, PRMT5, PROX1, PRP4K, PRPF19, PRPF3, PRPF31, PRPF4, PRPF40A, PRPF6, PRPF8, PRPS1, PRPSAP2, PRRC2A, PRRC2C, PRRT4, PRUNE1, PSAT1, PSKH1,
PSMA1, PSMA2, PSMA3, PSMA4, PSMA5, PSMA6, PSMA7, PSMC1, PSMC2, PSMC3, PSMC4, PSMC5, PSMC6, PSMD1, PSMD11, PSMD13, PSMD14, PSMD2, PSMD3, PSMD4, PSMD6, PSMD7, PSMD8, PSME2, PSME4,
PSPC1, PTBP1, PTCD3, PTGDR2, PTK2, PTK2B, PTK6, PTK7, PTPN1, PTPN11, PTPN12, PTPN22, PTPN23, PTPN6, PTPN9, PTPRB, PTPRC, PTPRF, PTPRG, PTPRJ, PTPRO, PTPRR, PTPRS, PUF60, PUM1,
PUM2, PUM3, PURA, PUS7, PXDN, PYCR1, PYCR2, PYGB, QARS1, QKI, QNG1, QRICH1, RAB11A, RAB3GAP1, RAB3GAP2, RAB5C, RABEP1, RABEP2, RABGAP1, RABGEF1, RABL6, RACK1, RAD21, RAD23B, RAD50,
RAF1, RAG1, RAG2, RALA, RALGAPB, RALGDS, RALY, RAN, RANBP1, RANBP3, RANBP6, RANBP9, RANGAP1, RAP1A, RAP1GDS1, RARA, RARS1, RARS2, RASA1, RASA4, RASAL1, RASGRF1, RASGRP4, RB1, RBBP4,
RBFOX2, RBL1, RBM12, RBM14, RBM15, RBM15B, RBM25, RBM26, RBM28, RBM39, RBM4, RBM42, RBMX, RCC2, RDH11, RDX, RECQL, RELA, RELB, REPS1, RET, RFC1, RFC3, RFC4, RFC5,
RGS19, RHOA, RHOBTB3, RHOT1, RHOT2, RIC8A, RIN2, RINT1, RIOK1, RIPK1, RIPK2, RNF20, RNF214, RNF31, RNF40, RNGTT, RNH1, RNMT, RNPEP, RO60, ROCK1, ROCK2, ROR1, ROR2, ROS1,
RP9, RPA1, RPAP1, RPAP3, RPH3A, RPL10, RPL10A, RPL13, RPL13A, RPL14, RPL15, RPL17, RPL18, RPL19, RPL29, RPL3, RPL4, RPL5, RPL6, RPL7, RPL7A, RPL8, RPL9, RPLP0, RPN1,
RPN2, RPRD2, RPS13, RPS2, RPS25, RPS3, RPS3A, RPS4X, RPS5, RPS6, RPS6KA1, RPS6KA3, RPS6KA4, RPS6KA5, RPS6KB1, RPS8, RPS9, RPSA, RPTOR, RRBP1, RRM1, RRM2, RRP12, RRP1B, RSBN1L,
RSL1D1, RSRC1, RSRC2, RTCB, RTF1, RTL1, RTN4, RTRAF, RUFY1, RUFY3, RUNX1, RUSC1, RUVBL1, RUVBL2, RXFP2, RYK, S100A9, S1PR4, SACM1L, SAE1, SAFB, SAMHD1, SAP30BP, SARM1, SARS1,
SARS2, SART1, SART3, SBF1, SBF2, SBNO1, SCAF8, SCAMP3, SCARB2, SCCPDH, SCFD1, SCRIB, SCYL1, SCYL2, SDAD1, SDHA, SEC16A, SEC23A, SEC23B, SEC23IP, SEC24A, SEC24B, SEC24C, SEC24D, SEC31A,
SEC61A1, SEC63, SEL1L, SENP3, SEPTIN2, SEPTIN9, SERBP1, SERPINB6, SERPINH1, SET, SEZ6L2, SF1, SF3A1, SF3A3, SF3B1, SF3B2, SF3B3, SFN, SFPQ, SFSWAP, SFXN1, SFXN3, SGK3, SGPL1, SGSM3,
SH2B1, SH2B2, SH2D2A, SH2D3A, SH2D3C, SH2D5, SH2D6, SH2D7, SH3PXD2A, SH3PXD2B, SH3TC1, SHB, SHC1, SHC2, SHC3, SHD, SHE, SHF, SHH, SHMT2, SHTN1, SIK1, SIN3A, SIX1, SIX4,
SKIC2, SKIC3, SLA2, SLC12A2, SLC16A1, SLC1A5, SLC25A1, SLC25A10, SLC25A11, SLC25A13, SLC25A22, SLC25A3, SLC25A5, SLC25A6, SLC27A4, SLC3A2, SLC4A1AP, SLC4A7, SLIT3, SLITRK3, SLK, SMAD3, SMARCA1, SMARCA4, SMARCA5,
SMARCAD1, SMARCAL1, SMARCC1, SMARCC2, SMARCD1, SMARCD2, SMC1A, SMC2, SMC3, SMC4, SMC6, SMCHD1, SMCR8, SMG8, SMPD4, SMS, SNCA, SNCB, SND1, SNRNP200, SNRNP70, SNRPA, SNRPN, SNW1, SNX1,
SNX17, SNX2, SNX27, SNX9, SOCS1, SOCS3, SOCS5, SOCS7, SORBS1, SORD, SORT1, SOS1, SOS2, SP3, SPACA3, SPAG9, SPATA13, SPEG, SPTA1, SPTAN1, SPTBN1, SPTLC2, SQSTM1, SRBD1, SRC,
SREK1, SRGAP2, SRM, SRMS, SRP54, SRP68, SRP72, SRPK1, SRPK2, SRPRA, SRPRB, SRRM1, SRRM2, SRRT, SRSF1, SRSF10, SRSF11, SRSF2, SRSF5, SRSF6, SRSF7, SRSF9, SSB, SSR1, SSRP1,
SSTR2, SSTR5, ST13, STAG2, STAM, STAT1, STAT3, STAT5A, STAT5B, STAT6, STAU1, STIP1, STK11, STK11IP, STK32C, STKLD1, STMN3, STOML2, STRA6, STRAP, STRIP1, STRN, STRN3, STRN4, STT3A,
STT3B, STXBP1, STXBP3, STYK1, SUCLA2, SUGT1, SUMO4, SUN2, SUPT16H, SUPT5H, SUPV3L1, SV2A, SYK, SYMPK, SYNCRIP, SYNE1, SYNPO2, SYT1, SYT11, SYT4, TACC3, TAF6, TAF6L, TALDO1, TANC1,
TAOK1, TARDBP, TARS1, TARS2, TAX1BP1, TBC1D10B, TBC1D15, TBC1D4, TBC1D5, TBCB, TBCD, TBCE, TBK1, TBL1XR1, TBL2, TBL3, TCAF1, TCERG1, TCF12, TCF3, TCF4, TCOF1, TCP1, TEC, TECR,
TEK, TELO2, TERT, TEX10, TEX14, TFB2M, TFG, TFIP11, TFRC, TGFB3, TGFBR1, TGFBR2, TGM1, TGM3, THADA, THOC2, THOP1, THRAP3, THUMPD3, THYN1, TIA1, TIE1, TIMELESS, TIMM44, TIPRL,
TJP1, TKT, TLE3, TLK2, TLN1, TLR1, TLR2, TLR3, TLR4, TLR6, TLR9, TMEM131, TMEM132A, TMEM33, TMEM43, TMEM59, TMOD1, TMPO, TMX3, TNF, TNFRSF21, TNFSF11, TNK1, TNK2, TNPO1,
TNPO2, TNPO3, TOM1, TOMM70, TONSL, TOP1, TOP2B, TOP3A, TOR1AIP1, TP53, TP63, TP73, TPI1, TPM3, TPM4, TPP2, TPR, TRA2A, TRA2B, TRAF2, TRAF6, TRAP1, TRAPPC11, TRAPPC12, TRAPPC8,
TRAPPC9, TRIB3, TRIM24, TRIM28, TRIM33, TRIM46, TRIO, TRIP13, TRIP4, TRMT10C, TRMT1L, TRMT6, TSC2, TSG101, TSHR, TSLIG3A, TSLIG3B, TSR1, TSSK3, TSSK6, TTC27, TTC28, TTI1, TTK, TTLL12,
TTN, TUBA1A, TUBA8, TUBB, TUBB2B, TUBB3, TUBB4B, TUBG1, TUBGCP2, TUBGCP3, TUBGCP5, TUBGCP6, TUFM, TWF1, TXK, TXLNA, TXLNG, TXN, TXNDC5, TXNL1, TXNRD1, TYK2, TYRO3, U2AF1, U2AF2,
U2SURP, UBA1, UBA2, UBA6, UBAP2, UBAP2L, UBC, UBD, UBE2O, UBE3A, UBE3C, UBE4A, UBE4B, UBQLN1, UBQLN2, UBR1, UBTF, UBXN7, UCHL1, UCHL5, UCN3, UFL1, UGDH, UGGT1, UGP2,
UHRF1, ULK1, ULK2, ULK3, UNC45A, UNC5B, UNC5C, UPF1, UPF2, UQCRC1, UQCRC2, URGCP, USH1G, USO1, USP10, USP11, USP14, USP15, USP19, USP39, USP4, USP47, USP48, USP5, USP7,
USP8, USP9X, UTP25, VAC14, VANGL2, VAPA, VAPB, VARS1, VAT1, VAV1, VAV2, VAV3, VCAM1, VCL, VCP, VCPIP1, VDAC1, VDAC2, VDAC3, VEGFB, VGF, VHL, VIM, VIRMA, VPS11,
VPS16, VPS18, VPS26A, VPS26B, VPS33A, VPS33B, VPS35, VPS35L, VPS39, VPS45, VPS50, VPS51, VPS52, VPS8, VRK3, VTA1, VWA8, VWF, WAPL, WARS1, WASF1, WASF2, WASHC2A, WASHC4, WASHC5,
WASL, WBP11, WDHD1, WDR1, WDR11, WDR26, WDR35, WDR36, WDR48, WDR5, WDR59, WDR6, WDR7, WDR70, WDR77, WDR81, WDR82, WDR91, WFS1, WHRN, WNK2, WNK4, WRN, WRNIP1, WWP2,
XAB2, XPNPEP1, XPO1, XPO4, XPO5, XPO7, XPOT, XPR1, XRCC1, XRCC4, XRCC5, XRCC6, XRN1, XRN2, YARS1, YBX1, YES1, YME1L1, YTHDC2, YTHDF2, YTHDF3, YWHAB, YWHAE, YWHAG, YWHAH,
YWHAQ, YWHAZ, ZAP70, ZC3H11A, ZC3H15, ZC3H18, ZC3H4, ZC3H7A, ZC3HAV1, ZCCHC8, ZKSCAN1, ZNF207, ZNF316, ZNF497, ZNF574, ZNF598, ZNF609, ZNF629, ZPR1, ZSWIM8, ZW10, ZYG11B
